# Exostosis

Organism: Homo sapiens
Source: Harmonizome dataset DISEASES Text-mining Gene-Disease Association Evidence Scores 2025
Set type: disease
Association: gene-disease associations from automated text-mining of biomedical literature
Measurement: association by text-mining

A hyperostosis that involves formation of new bone on the surface of preexisting bone. (Human Disease Ontology, DOID_203)

Genes (211):
EXT2, EXT1, EXTL1, EXTL2, EXTL3, ACAN, IHH, MMP13, COL2A1, GDF5, BMP2, NDST1, SOST, ADAMTS5, HSPG2, FAM20B, RUNX2, PTHLH, BGLAP, TNFSF11, CRP, TGFB1, SOX9, PTH, DKK1,
TNFRSF11B, IGF1, MMP3, ACVR1, IL1B, FGF18, PHEX, XYLT1, TNF, HS2ST1, SLC35B3, IRS4, FGF9, FGF7, PRG4, IL6, SP7, FGF8, FGF16, FGF6, FGF5, FGF22, FGF17, FGF3, FGF10,
SULF1, FGF20, FGF4, B3GAT3, ADAMTS4, COMP, ADAMTS3, ACP5, FGF23, CTNNB1, COL10A1, UXS1, HS6ST1, PTH1R, ANKH, TRPS1, BMP4, CILP, FGFR3, HS3ST5, SULF2, RARG, ASPN, IL1A, NDST2,
NDST4, COL1A1, LRP5, COL12A1, BMP6, B4GALT7, CTSK, GPC1, HS3ST6, FGF2, XYLT2, PTPN11, HPSE, COL1A2, NDST3, ALPL, IL17A, COL9A1, BMP7, HS3ST1, NOG, CHST14, BMP5, FRZB, CCDC91,
CHSY1, SPP1, COL11A2, LEP, PTGS2, IBSP, B3GALT6, SDC2, FGF13, CLCN7, LEMD3, CHST11, DCN, GPC4, INS, ATP7A, BGN, SDC3, TGFB3, SOX5, CHST3, BTBD8, SDC4, ALB, SLC35B2,
HS6ST2, MMP1, GLCE, AKT1, ALX4, FGFR1, DSPP, CD44, ALLC, FN1, PAPSS1, MKX, COL11A1, CHRD, HS3ST2, SCX, GAPDH, COL9A2, MMP2, MMP9, FAM20A, TAC1, A4GNT, CHPF2, RSPO2,
SRGN, WNT10B, FMOD, SLC26A2, TCIRG1, PXDNL, PXDN, ACR, SHH, HAPLN1, CCN6, USHBP1, HGD, GCNT2, CHPF, CSGALNACT1, ELN, HS6ST3, TP53, SMAD3, DKK2, FOS, WNT16, GDF6, FLYWCH1,
BMP3, CSGALNACT2, GREM2, MTMR12, SLC10A7, ACTB, TIMP1, WNT5A, PIGF, COL9A3, CHST1, COL6A1, DMP1, ARSB, DOK4, SMURF2, GDF2, LRP6, CXCL8, LRRTM4, AGRN, MATN1, DLX3, ENG, IL10,
OSTM1, THY1, SDC1, JUN, HIP1, PRRX1, NGF, GPC3, NFATC1, PHOSPHO1, TGFBR3
